GALNTL6
Homo sapiens, miEAA, miRTarBase mature

microRNAs (4):
- hsa-miR-3198
- hsa-miR-4309
- hsa-miR-6844
- hsa-miR-9-5p
